miR-299-5p (seed GGUUUAC)
Homo sapiens, TargetScanHuman 8.0

Members: hsa-miR-299-5p UGGUUUACCGUCCCACAUACAU

Method: default predictions from seed matches in 3' UTRs; a lower score predicts stronger repression

Cumulative weighted context++ score -0.4 or lower (19):
- RRS1 (regulator of ribosome synthesis 1)
- TNFAIP8 (TNF alpha induced protein 8)
- SIAH1 (siah E3 ubiquitin protein ligase 1)
- DTWD2 (DTW motif tRNA-uridine aminocarboxypropyltransferase 2)
- SKIC3 (SKI3 subunit of superkiller complex)
- CRIPTO (cripto, EGF-CFC family member)
- FAM120A2P (family with sequence similarity 120A2, pseudogene)
- TRMT61B (tRNA methyltransferase 61B)
- LYRM1 (LYR motif containing 1)
- SULT4A1 (sulfotransferase family 4A member 1)
- ROBO1 (roundabout guidance receptor 1)
- DCTN4 (dynactin subunit 4)
- MPHOSPH8 (M-phase phosphoprotein 8)
- GNPTG (N-acetylglucosamine-1-phosphate transferase subunit gamma)
- LINC01554 (long independently transcribed non-coding RNA 1554)
- TMSB15B (thymosin beta 15B)
- CCNG1 (cyclin G1)
- ERP44 (endoplasmic reticulum protein 44)
- CDC16 (cell division cycle 16)

Score from -0.4 to -0.2 (49):
MAT2A, WAC, CNOT3, ZDHHC5, ELN, VANGL1, SOCS5, DDI2, HACD3, CASK, WFDC10A, LAMP3, SLC2A2, CD83, FAR1, SOX4, JDP2, UTP25, VEZF1, SH3BGRL2, DEPP1, MAP3K8, UBE2J2, SGK1, SLC11A2,
TIPARP, IQGAP2, ORMDL1, SLC6A14, CPEB2, CMTM8, EMC2, RAD21, ZFX, HSPA2, STX16, LPAR2, SCN2A, MLANA, ABCD3, RBPJ, FAM53C, PPM1K, H3-3B, IKZF2, MAFG, DPYSL3, SRR, IPO13

Score weaker than -0.2, or not scored (212):
ABHD5, ABL2, ABR, ACTC1, ACTN4, ADGRL2, AKAP10, ALG6, ARIH1, ATF2, ATP2B2, BACE1, BACE2, BAZ2B, BHLHE41, BRAP, BTG1, BTRC, CALU, CCAR2, CCDC50, CCND2, CCSER2, CDHR5, CECR2,
CEP350, CEP63, CHCHD4, CHSY1, CLCN5, CLOCK, CLUH, COL23A1, COLEC10, CREBZF, CS, CSGALNACT1, CTA-299D3.8, CTCF, CTIF, CYP20A1, DDHD2, DGAT2, DGKH, DIAPH2, DLG3, DNAJB4, DRC9, DST, EDNRB,
EFNA4, EIF2B2, ELL2, EMSY, ERBB3, ESR1, EXOC7, FAM135B, FBXL2, FBXL3, FGB, FOXD1, FOXP4, FREM2, FST, GABPA, GLI3, GLUD2, GOLGA1, GOSR1, GRSF1, GSR, GUCA2A, H2AZ2, HCN1,
HDAC4, HDAC5, HIC2, HIPK3, HNRNPC, IL1RAP, ISM2, ITGA9, ITIH5, KCNC2, KDM4A, KDM4B, KDM7A, KLF3, KNSTRN, KPNA1, LHFPL2, LPGAT1, LURAP1L, LYZL4, MAP3K2, MARCHF8, MARCKS, MEF2A, MEGF6,
MIER1, MLLT1, MTDH, MTMR9, MUC16, MYO10, MYOCD, MYPN, NAA50, NAV3, NDC1, NDUFB9, NPAT, NR2C2, NR2F2, NSD1, NSL1, NUFIP2, OSER1, OXA1L, PAPPA2, PAX8, PBX2, PCDH8, PCSK2,
PERP, PHIP, PI15, PLXNC1, POFUT4, PPM1F, PPP1CB, PPP2R5A, PRDM16, PRKAR2A, PROX1, PTCHD3, PTCHD4, PTGIS, PTPRF, PUM2, PURB, QTMAN, RAB11FIP1, RALBP1, RAP1A, RAP2C, RASSF8, RER1, RFX5,
RIMKLA, RNF144A, RNF150, RNF220, ROCK1, RORB, RP11-766F14.2, RSBN1, SAP30L, SCLT1, SDK1, SEC63, SEZ6L2, SH3BP4, SHISA9, SIK2, SLC25A4, SLC30A1, SMARCA5, SMG6, SMIM7, SNX12, SNX2, SNX24, SNX6,
SP1, SP2, SP3, SRSF7, SSR1, STAM2, TARDBP, TBL1XR1, TCEAL8, TCERG1, TEAD1, TENT5C, THAP6, TIMM22, TIMM9, TLL1, TMEM273, TMX3, TNIK, TNN, TNPO1, TP53INP2, TRAF3, TSPAN2, TTLL7,
TTYH2, TXLNA, UHMK1, ULK2, UQCC1, USP54, VCP, VLDLR, WNK3, ZBTB10, ZBTB39, ZDHHC9
